Organism: Rattus norvegicus
Source: Rat Genome Database disease ontology annotations
Further genes annotated only to more specific terms: 6762
Evidence codes: ISO sequence orthology

Genes annotated directly (10):
- Prkcb (protein kinase C, beta): ISO PMID:12118249
- Sftpb (surfactant protein B): ISO PMID:19201882
- Eif2ak4 (eukaryotic translation initiation factor 2 alpha kinase 4): ISO from CTD PMID:21239484
- Trpm7 (transient receptor potential cation channel, subfamily M, member 7): ISO from CTD PMID:30770447
- Pomc (proopiomelanocortin): ISO from CTD PMID:6107850
- Mvk (mevalonate kinase): ISO from ClinVar PMID:10369261
- Arg1 (arginase 1): ISO from CTD PMID:21239484
- Stat3 (signal transducer and activator of transcription 3): ISO from ClinVar PMID:24797340
- Cnr2 (cannabinoid receptor 2): ISO from CTD PMID:16924491
- Sftpd (surfactant protein D): ISO PMID:19201882

Disease: immune system disease
A disease of anatomical entity that is located in the immune system.
Identifier: DOID:2914
Synonyms: diseases of immune system; Immune Disease; Immune Diseases; Immune Disorder; Immune Disorders; Immune System Diseases
Parent terms: is a disease of anatomical entity; is a Immune & Inflammatory Diseases
Child terms with annotated genes: hypersensitivity reaction disease (103); immune system cancer (5207); ICHAD syndrome (1); immunodysregulation with variable immunodeficiency and autoimmunity (1); graft-versus-host disease (53); hemolytic disease of the fetus (82); allergic disease (965); membranoproliferative glomerulonephritis (38); autoimmune disease (1565); primary immunodeficiency disease (2759); lymphatic system disease (5487); IMAGEI Syndrome (1); Growth Hormone Insensitivity with Immune Dysregulation (2); Immunoskeletal Dysplasia with Neurodevelopmental Abnormalities (1); Pseudo-TORCH Syndrome 2 (1); Transfusion Reaction (1); Transplant Rejection (132); Thrombocytopenic Purpura (54); Pseudo-TORCH Syndrome 3 (1); Immunoproliferative Disorders (1826); INFLAMMATORY BOWEL DISEASE, IMMUNODEFICIENCY, AND ENCEPHALOPATHY (1)
